Gene list: KMRC20_KIDNEY
Species: Homo sapiens
Database: Harmonizome dataset CCLE Cell Line Proteomics
Description: Renal Clear Cell Carcinoma cell line (Cancer Cell Line Encyclopedia)
Link: https://depmap.org/portal/cell_line/KMRC20_KIDNEY
Set type: cell line
Association: gene-cell line associations by differential expression of genes across cell lines
Measurement: protein expression by mass spectrometry

Genes (327):
CHCHD2, GNA12, KRT75, DCT, POP4, RNF121, RPL26L1, DCXR, SMARCD3, RPL22L1, CMTM7, PREX1, WDTC1, SERPINI1, SNX21, PDK3, SERINC1, TEAD2, ARHGAP4, TXNIP, ZNF185, WDR55, RIN1, INPP5B, LY6D,
ERCC5, ST14, CDCA7, S100A2, HAUS7, S100P, GULP1, RILPL2, SLC35C1, POLM, ECI1, CNOT11, SCRN2, HSPE1, IER3IP1, BLOC1S2, TNIP1, RDH10, S100A11, SOX9, TMX3, KBTBD7, MRPL35, RABGAP1L, PSME4,
TMEM184C, HNRNPU, NFATC1, SDE2, GEMIN6, CRABP2, LRRC59, LOXL4, SLTM, ZCCHC8, LNPEP, SLIRP, RAB4B, TSPAN10, DCHS2, CEP20, LENG8, BCR, SRR, RNF146, SIN3B, KDELR1, FLNB, RBCK1, TRAPPC1,
TUBB3, TGFB1, COA4, EEF1A1P5, TAGLN2, SFMBT1, ZNF740, RBBP8, ALKBH5, CBX5, SIAE, FKBP3, SPOP, RCC1, VDAC1, ATAT1, THAP4, TAOK2, ASAH1, CNNM2, LRP8, HTATIP2, RAB11FIP4, YBX1, FPGT,
RFLNB, CORO2A, LYPD3, TRAPPC12, FKBP5, EIF3D, DMAC2L, FADS3, DDX55, SIPA1, ESYT1, FOXK1, SOX6, URI1, WDR83, MOB2, BACE2, NCKAP1, ATE1, KNSTRN, ZNF407, HBE1, ADSL, ANXA6, AGPAT5,
NDRG3, LAMB2, PTCD2, UPF3A, VPS37C, NSUN2, ODF1, DENR, DNAAF2, UBFD1, HLA-C, DNAJC24, NAXD, POC1B, TRMT10C, THRAP3, KRT18, RACGAP1, LYSMD2, TOMM70, HYCC1, HPS5, TNFRSF10D, SORL1, H3-3A,
XXYLT1, LRRC14, APOBEC3D, TNKS, CEP135, FKBP15, CPSF1, ESRP1, ZFR, WWC2, ATL3, GOLGB1, RGL2, KARS1, SNX33, DGAT1, SKP2, PABPC1L, CEP85, PIH1D1, ETFA, AGFG2, CCDC88B, SPIN1, SET,
IMPA2, NMNAT3, NTPCR, SF3B3, CADPS, TNFAIP8, CARD19, NAA10, GZF1, DNTTIP2, EIF3B, UBA1, USP14, TMEM132A, RAB25, TAB1, PURG, LENG9, MBD1, SEPTIN6, FSAF1, ASF1A, GCC1, TGFBR3, NCR3LG1,
TXNL1, GTPBP3, ADCY9, FYN, NAT1, TIMM13, PTPRA, SRPRA, CDCA2, ZNF451, PHF12, VAV1, CSDE1, ZKSCAN1, GSTCD, PCYOX1L, TMA7, FCHSD1, LRRC7, TECR, DIAPH1, ADK, PHF21A, ATP23, DHRS7,
CT45A5, CPNE2, FOXP4, SLC25A11, TPM3, NDUFA12, KANSL2, CHCHD6, ARID4B, POMK, BABAM1, JMJD7, MTFMT, PSD3, ARFIP2, MTFR1L, NDUFA5, LRP1, COX7A2L, HNRNPUL1, TARBP1, NMRAL1, RAB43, PTPRK, POTEF,
KRAS, HTRA1, IFT122, CENPF, WRAP73, PIAS4, DAPK1, PPIG, ZBTB21, CACUL1, KCNN4, ABCC1, NOA1, RIOX1, AGAP3, BAHD1, RANBP2, RBBP7, PLXNB2, KCTD9, PPP1R7, GTF2E1, NRBP2, NSRP1, SSX2IP,
SUCLG2, SUZ12, NACC1, ESPL1, SERPINC1, ATP7A, PUM3, MED4, TANGO6, AZF1, THEMIS2, SH3BGRL, DMTN, PRICKLE4, POLR1F, POLDIP2, CTSH, ARID1B, NDUFV1, PGD, JUND, TMEM9B, ZPR1, ISYNA1, MISP,
ARPIN, IDE, RIN3, SAMD1, H1-3, DYNC1I1, PTGR2, TBL3, PPP1R12C, UBL4A, OCLN, UBTF, SCO2, HDAC1, ALG3, PHF20L1, CLN5, AGTPBP1, PAGR1, SEMA3B, TMEM214, KIF13B, SOX10, LRRC41, CDH1,
CRTAP, NECTIN2
